oxoglutarate:malate antiporter activity
Macaca mulatta, Gene Ontology annotations

Enables the transfer of a solute or solutes from one side of a membrane to the other according to the reaction: oxoglutarate(out) + malate(in) = oxoglutarate(in) + malate(out).

Identifier: GO:0015367
Synonyms: 2-oxoglutarate/malate carrier protein
Parent terms: is a alpha-ketoglutarate transmembrane transporter activity; is a malate transmembrane transporter activity; is a antiporter activity
Aspect: molecular function
Evidence codes: IEA electronic annotation

Genes annotated directly (1):
- SLC25A11 (solute carrier family 25 member 11): enables, IEA
